# vascular dementia

Organism: Danio rerio
Source: Alliance of Genome Resources disease annotations
Evidence codes: IEA electronic annotation

A dementia that involves impairments in cognitive function caused by problems in blood vessels that feed the brain.

Associated genes (50):
- neflb (neurofilament light chain b): marker via orthology, IEA based on NEFL (Hsa)
- flt1 (fms related receptor tyrosine kinase 1): marker via orthology, IEA based on Flt1 (Rno)
- sncga (synuclein, gamma a): marker via orthology, IEA based on SNCG (Hsa)
- nefla (neurofilament light chain a): marker via orthology, IEA based on NEFL (Hsa)
- mmp2 (matrix metallopeptidase 2): marker via orthology, IEA based on Mmp2 (Rno)
- grin1b (glutamate ionotropic receptor NMDA type subunit 1b): marker via orthology, IEA based on GRIN1 (Hsa)
- epob (erythropoietin b): marker via orthology, IEA based on Epo (Rno)
- avp (arginine vasopressin): marker via orthology, IEA based on Avp (Rno)
- hsp70l (heat shock cognate 70-kd protein, like): implicated via orthology, IEA based on HSPA1A (Hsa)
- sncgb (synuclein, gamma b (breast cancer-specific protein 1)): marker via orthology, IEA based on SNCG (Hsa)
- mtor (mechanistic target of rapamycin kinase): marker via orthology, IEA based on Mtor (Rno)
- eif4eb (eukaryotic translation initiation factor 4eb): marker via orthology, IEA based on Eif4e (Rno)
- gpx1b (glutathione peroxidase 1b): marker via orthology, IEA based on Gpx1 (Rno)
- pon2 (paraoxonase 2): implicated via orthology, IEA based on PON2 (Hsa)
- creb1a (cAMP responsive element binding protein 1a): implicated via orthology, IEA based on Creb1 (Rno)
- nox1 (NADPH oxidase 1): implicated via orthology, IEA based on Nox1 (Rno)
- gsk3ba (glycogen synthase kinase 3 beta, genome duplicate a): implicated via orthology, IEA based on Gsk3b (Rno)
- grin2aa (glutamate ionotropic receptor NMDA type subunit 2A a): marker via orthology, IEA based on GRIN2A (Hsa)
- eif4ea (eukaryotic translation initiation factor 4ea): marker via orthology, IEA based on Eif4e (Rno)
- gclm (glutamate-cysteine ligase, modifier subunit): implicated via orthology, IEA based on GCLM (Hsa)
- oxt (oxytocin): marker via orthology, IEA based on Avp (Rno)
- atp5f1a (ATP synthase F1 subunit alpha): marker via orthology, IEA based on ATP5F1A (Hsa)
- hspa1b (heat shock protein family A (Hsp70) member 1B): implicated via orthology, IEA based on HSPA1A (Hsa)
- creb1b (cAMP responsive element binding protein 1b): implicated via orthology, IEA based on Creb1 (Rno)
- igf1rb (insulin like growth factor 1b receptor): implicated via orthology, IEA based on IGF1R (Hsa)
- igf1 (insulin like growth factor 1): marker via orthology, IEA based on IGF1 (Hsa); IEA based on Igf1 (Rno)
- sst1.1 (somatostatin 1, tandem duplicate 1): marker via orthology, IEA based on Sst (Rno)
- grin2ba (glutamate ionotropic receptor NMDA type subunit 2B a): marker via orthology, IEA based on GRIN2B (Hsa)
- hsp70.1 (heat shock cognate 70-kd protein, tandem duplicate 1): implicated via orthology, IEA based on HSPA1A (Hsa)
- epoa (erythropoietin a): marker via orthology, IEA based on Epo (Rno)
- grin1a (glutamate ionotropic receptor NMDA type subunit 1a): marker via orthology, IEA based on GRIN1 (Hsa)
- mapk1 (mitogen-activated protein kinase 1): marker via orthology, IEA based on Mapk1 (Rno)
- rps6 (ribosomal protein S6): marker via orthology, IEA based on Rps6 (Rno)
- bdnf (brain derived neurotrophic factor): marker via orthology, IEA based on Bdnf (Rno)
- hsp70.3 (heat shock cognate 70-kd protein, tandem duplicate 3): implicated via orthology, IEA based on HSPA1A (Hsa)
- grin2bb (glutamate ionotropic receptor NMDA type subunit 2B b): marker via orthology, IEA based on GRIN2B (Hsa)
- tnfb (tumor necrosis factor b (TNF superfamily, member 2)): implicated via orthology, IEA based on TNF (Hsa)
- rpgrip1l (RPGRIP1 like): implicated via orthology, IEA based on RPGRIP1L (Hsa)
- tp53 (tumor protein p53): marker via orthology, IEA based on Tp53 (Rno)
- fgfr1b (fibroblast growth factor receptor 1b): marker via orthology, IEA based on Fgfr1 (Rno)
- grin2ab (glutamate ionotropic receptor NMDA type subunit 2A b): marker via orthology, IEA based on GRIN2A (Hsa)
- igf1ra (insulin like growth factor 1a receptor): implicated via orthology, IEA based on IGF1R (Hsa)
- srebf2 (sterol regulatory element binding transcription factor 2): implicated via orthology, IEA based on SREBF2 (Hsa)
- fgfr1a (fibroblast growth factor receptor 1a): marker via orthology, IEA based on Fgfr1 (Rno)
- gpx1a (glutathione peroxidase 1a): marker via orthology, IEA based on Gpx1 (Rno)
- il1b (interleukin 1, beta): marker via orthology, IEA based on IL1B (Hsa)
- maptb (microtubule-associated protein tau b): implicated via orthology, IEA based on Mapt (Rno)
- ntrk2a (neurotrophic tyrosine kinase, receptor, type 2a): marker via orthology, IEA based on Ntrk2 (Rno)
- tnfa (tumor necrosis factor a (TNF superfamily, member 2)): implicated via orthology, IEA based on TNF (Hsa)
- cdk5 (cyclin dependent kinase 5): marker via orthology, IEA based on Cdk5 (Rno)

Further genes annotated to more specific terms (3):
- notch3 (notch receptor 3)
- htra1a (HtrA serine peptidase 1a)
- htra1b (HtrA serine peptidase 1b)

Identifier: DOID:8725
Synonyms: acute onset vascular dementia; Arteriosclerotic Dementia; arteriosclerotic dementias; Binswanger's Disease; Binswanger's Encephalopathy; Binswanger Disease
Parent terms: is a dementia; is a intracranial arteriosclerosis; is a cerebrovascular disease; is a Leukoencephalopathies
Child terms with annotated genes: CADASIL (3)
